# gga-miR-12223-5p

Organism: Gallus gallus
Source: miRDB v6.0
Method: targets predicted by MirTarget, scored from 50 to 100; a score above 80 is most likely real

Predicted targets, score 80 to 90 (66):
RNPC3, TAGLN3, AGPAT5L, DDX43, WDR12, FAM120C, TDO2, XRN1, KIAA1671, DPYD, NUF2, RC3H1, JAK1, OTOGL, MSN, RAC1, REEP3, CBLN3, FAM126B, EYA2, DNAJC21, PLEKHA1, CCL32, VTI1B, NFE2L1,
ZBTB43, RGS7, BPTF, STXBP5, C5orf22, FAM171A1, DAGLB, CD82, TMEFF2, PLCB2, HS3ST1, SHOC2, SHFM1, SLC35D3, RUNDC3B, EIF4E3, TCEB1, FXR1, ATRIP, WIF1, RBMS1, SACK1B, GLTSCR1L, NR5A2, CIAO2B,
GJD2, PJA2, CPEB3, MYLK3, FNDC9, WDR89, ACVR2A, C4ORF19, HOOK3, KPNA5, ZNF622, CALHM2, SLC38A2, STXBP4, RNMT, DDX3X

Predicted targets, score 90 to 100 (24):
C1GALT1, ZNF367, PLK2, NTNG1, LOC427470, RPA3, ARL8B, ARHGEF7, RUNX1T1, SLC2A2, NOVA1, SLC9A7, PTPRM, LEF1, TSPO, SETD2, LOC107050459, CEP97, STEEP1, C17orf75, SCUBE2, MOB3C, CLVS2, SYNPO2

Transcript models since retired from RefSeq, score 80 or more (59):
XM_003642056, XM_004938271, XM_015276047, XM_015276057, XM_015276061, XM_015276069, XM_015276078, XM_015276082, XM_015276084, XM_015276088, XM_015276135, XM_015276136, XM_015279813, XM_015279814, XM_015279986, XM_015280344, XM_015281327, XM_015281331, XM_015281398, XM_015281992, XM_015281993, XM_015282770, XM_015282771, XM_015282776, XM_015283290,
XM_015283295, XM_015283846, XM_015283946, XM_015283950, XM_015283951, XM_015284534, XM_015284586, XM_015286180, XM_015287081, XM_015287082, XM_015287083, XM_015287084, XM_015287355, XM_015287498, XM_015288652, XM_015288654, XM_015288839, XM_015289465, XM_015289467, XM_015289468, XM_015290498, XM_015290532, XM_015290534, XM_015290535, XM_015290536,
XM_015290537, XM_015290538, XM_015290539, XM_015290540, XM_015290541, XM_015293177, XM_417073, XM_417330, XM_418864
